Farnesyl protein transferase (Ftase)
Therapeutic Target Database, successful target

Gene: FNTB; FNTA
Synonyms: Ras proteins prenyltransferase; Protein farnesyltransferase; Ftase; CAAX farnesyltransferase
Class: Alkyl aryl transferase
Function: Essential subunit of both the farnesyltransferase and the geranylgeranyltransferase complex. Contributes to the transfer of a farnesyl or geranylgeranyl moiety from farnesyl or geranylgeranyl diphosphate to a cysteine at the fourth position from the C-terminus of several proteins having the C-terminal sequence Cys-aliphatic-aliphatic-X. May positively regulate neuromuscular junction development downstream of MUSK via its function in RAC1prenylation and activation.

Drugs by highest clinical status
Approved: Lonafarnib (modulator)
Phase 3: Zarnestra (modulator)
Phase 1: GGTI-2418 (modulator); BMS214662 (modulator); L-778123 (modulator)
Terminated: AZD3409 (inhibitor); ABT-839 (inhibitor); MANUMYCIN A (inhibitor); SCH-44342 (inhibitor); RPR-113829 (inhibitor); RPR-114334 (inhibitor); L-731735 (inhibitor); L-745631 (inhibitor)
Investigative: BMS-404683 (inhibitor); FARNESYL (inhibitor); ACTINOPLANIC ACID A (inhibitor); PB-27 (inhibitor); PB-80 (inhibitor); PB-81 (inhibitor); CLAVARINONE (inhibitor); ALPHA-HYDROXYFARNESYLPHOSPHONIC ACID (inhibitor); (Z)-2-Methyl-3-tetradecyl-but-2-enedioic acid (inhibitor); PD-83176 (inhibitor); GERANYLGERANYL DIPHOSPHATE (inhibitor)
